chromosome segregation: decreased
Candida albicans SC5314, Candida Genome Database phenotype annotations

The physical separation of chromosomes and their distribution to two or more sets during mitosis or meiosis.

Genes whose perturbation gives this phenotype (1):
- ESP1 (separase): repressible, heterozygous diploid, classical genetics, repressing media (+methionine and cysteine) PMID:31411946
